# abnormal immune cell physiology

Organism: Mus musculus
Source: Mouse Genome Informatics, Mammalian Phenotype annotations of single-gene genotypes
Further genes annotated only to more specific terms: 1424

any functional anomaly of the cells of the immune system

Genes whose perturbation gives this phenotype (14):
- Gpr65 (G-protein coupled receptor 65): Gpr65<tm1Witt>/Gpr65<tm1Witt> PMID:15665078
- Npy1r (neuropeptide Y receptor Y1): Npy1r<tm1.1Wpg>/Npy1r<tm1.1Wpg> PMID:16330815
- Pik3cg (phosphatidylinositol-4,5-bisphosphate 3-kinase catalytic subunit gamma): Pik3cg<tm1Pngr>/Pik3cg<tm1Pngr> PMID:10669416
- Birc3 (baculoviral IAP repeat-containing 3): Birc3<tm1Rgk>/Birc3<tm1Rgk> PMID:16382159
- Fyn (Fyn proto-oncogene, Src family tyrosine kinase): Fyn<tm1Sor>/Fyn<tm1Sor> PMID:1387588
- Cgas (cyclic GMP-AMP synthase): Cgas<tm1a(EUCOMM)Hmgu>/Cgas<tm1a(EUCOMM)Hmgu> PMID:23989956
- Fcer1g (Fc receptor, IgE, high affinity I, gamma polypeptide): Fcer1g<tm1Rav>/Fcer1g<tm1Rav> PMID:8313472
- Ly96 (lymphocyte antigen 96): Ly96<tm1Kmiy>/Ly96<tm1Kmiy> PMID:12055629
- C5ar2 (complement component 5a receptor 2): C5ar2<tm1Cge>/C5ar2<tm1Cge> PMID:16204243
- Jchain (immunoglobulin joining chain): Jchain<tm3Tl>/Jchain<tm3Tl> PMID:9710213; Jchain<tm3Tl>/Jchain<+> PMID:9710213
- Sting1 (stimulator of interferon response cGAMP interactor 1): Sting1<gt>/Sting1<gt> PMID:23989956
- Il33 (interleukin 33): Il33<tm1Amgn>/Il33<tm1Amgn> PMID:23248269
- Bpi (bactericidal permeablility increasing protein): Bpi<tm1.1Buls>/Bpi<tm1.1Buls> PMID:38457343
- Bcl10 (B cell leukemia/lymphoma 10): Bcl10<tm1Mak>/Bcl10<tm1Mak> PMID:11163238

Identifier: MP:0001819
Synonyms: immune cell dysfunction
Parent terms: is a abnormal immune system physiology
Child terms with annotated genes: abnormal leukocyte physiology (1412); abnormal professional antigen presenting cell physiology (991); abnormal follicular dendritic cell physiology (4)
